Relations of Homo sapiens ICAM5 in curated interaction databases, through Pathway Commons

ICAM5 interacts with ACTN1 (BioGRID) [PMID 16820411]; AKAP9 (IntAct) [PMID 32814053]; ALAS1 (IntAct) [PMID 32814053]; AMBN (IntAct) [PMID 32814053]; APEX1 (BioGRID) [PMID 28986522]; APP (IntAct) [PMID 32814053]; AQP3 (BioGRID) [PMID 33961781]; ARMC6 (BioGRID) [PMID 33961781]; ASB9 (IntAct) [PMID 32814053]; BAG6 (IntAct/BioGRID) [PMID 26496610]; CBR1 (IntAct/BioGRID) [PMID 26496610]; CD14 (IntAct/BioGRID) [PMID 26496610]; CD248 (IntAct) [PMID 32814053]; CNST (IntAct) [PMID 32814053]; CRLF3 (IntAct) [PMID 32814053]; DNASE1L1 (BioGRID) [PMID 33961781]; DSN1 (IntAct) [PMID 32814053]; EZR (IntAct/BioGRID) [PMID 29568061]; FAM117B (IntAct) [PMID 32814053]; FAM135B (IntAct) [PMID 32814053]; FBXO2 (BioGRID) [PMID 33961781]; FBXO6 (BioGRID) [PMID 22268729, 33961781]; GGH (BioGRID) [PMID 33961781]; GINS3 (IntAct) [PMID 32814053]; GML (BioGRID) [PMID 33961781].
ICAM5 interacts with GPM6A (IntAct) [PMID 32814053]; H3-5 (IntAct) [PMID 32814053]; HNRNPH1 (BioGRID) [PMID 26760575]; HSPA12A (BioGRID) [PMID 33961781]; HYAL1 (BioGRID) [PMID 33961781]; IL5RA (BioGRID) [PMID 33961781]; ILK (IntAct/BioGRID) [PMID 26496610]; ITGAL (IntAct/HPRD) [PMID 8995416, 18691975]; ITGB2 (HPRD) [PMID 8995416]; KIF18A (IntAct/BioGRID) [PMID 26496610]; KLF5 (IntAct) [PMID 32814053]; KLHL32 (IntAct) [PMID 32814053]; KRT222 (IntAct) [PMID 32814053]; LGALS1 (BioGRID) [PMID 33961781]; LGALS3 (BioGRID) [PMID 33961781]; LGALS8 (BioGRID) [PMID 33961781]; LRRC61 (IntAct) [PMID 32814053]; LY86 (BioGRID) [PMID 33961781]; LZTS2 (IntAct) [PMID 32814053]; MT2A (IntAct) [PMID 32814053]; MYLIP (IntAct) [PMID 32814053]; NAF1 (IntAct/BioGRID) [PMID 26496610]; NAXD (BioGRID) [PMID 33961781]; OTUB1 (IntAct) [PMID 32814053]; OXCT2 (BioGRID) [PMID 33961781].
ICAM5 interacts with PARD6B (IntAct/BioGRID) [PMID 26496610]; PDGFRA (BioGRID) [PMID 33961781]; PNPLA5 (BioGRID) [PMID 33961781]; PRG2 (BioGRID) [PMID 33961781]; PSEN1 (BioGRID/HPRD) [PMID 11719200]; PSEN2 (BioGRID/HPRD) [PMID 11719200]; PTCH1 (BioGRID) [PMID 33961781]; PTPN4 (IntAct/BioGRID) [PMID 28330616]; RAB3IP (IntAct) [PMID 32814053]; REX1BD (IntAct) [PMID 32814053]; RNASEH2A (IntAct/BioGRID) [PMID 26496610]; RNF31 (IntAct) [PMID 32814053]; SLC51A (BioGRID) [PMID 26496610]; SLURP1 (BioGRID) [PMID 33961781]; SORT1 (IntAct/BioGRID) [PMID 26496610]; STAT5A (IntAct/BioGRID) [PMID 26496610]; TADA3 (IntAct) [PMID 32814053]; TCTN1 (BioGRID) [PMID 33961781]; TM2D3 (BioGRID) [PMID 33961781]; TMEM132A (IntAct/BioGRID) [PMID 26496610]; TUBA4A (BioGRID) [PMID 33961781]; VDAC2 (IntAct) [PMID 32814053]; YAP1 (BioGRID) [PMID 30472188].